Abnormal sexual behavior
Homo sapiens, Human Phenotype Ontology gene annotations

A deviation of sexual behaviors from the personal norms of the individual in the context of socially and culturally recognized patterns of human sexual behaviors.

Identifier: HP:0008768
Synonyms: Inappropriate sexual behavior; Inappropriate sexual behaviour
Parent terms: is a Atypical behavior
Child terms with annotated genes: Abnormal change in sexual drive (5); Abnormal libido (42)

Genes with this phenotype in their diseases (3):
- PSEN1 (presenilin 1): semantic dementia (OMIM:600274)
- MAPT (microtubule associated protein tau): semantic dementia (OMIM:600274)
- GNAS (GNAS complex locus): McCune-Albright syndrome (ORPHA:562, occasional)

Further genes annotated to more specific terms (45):
ABCD1, AIP, ARMC5, ATP7B, ATRX, BMP6, BRAF, CDH23, CDKN1B, CDKN2B, CHD7, DUSP6, EMX2, FGF17, FGF8, FGFR1, FSHB, GNRH1, GNRHR, GPR101, GRN, HFE, HS6ST1, HTT, KDM1A,
KISS1, KISS1R, MEN1, NHLH2, NR0B1, NR3C1, NSMF, PROK2, PROKR2, PTRHD1, SLC2A3, SPRY4, TAC3, TACR3, TDO2, TP53, TRANK1, USP48, USP8, WDR11
